Curated Gene Ontology annotations of one organism
Evidence codes: IPI physical interaction

protein binding (molecular function, GO:0005515)
- NS (Non-structural protein 1): enables, IPI with UniProtKB:P05161 PMID:21808041

Organism: Influenza B virus (B/Lee/1940)
